# Runx1 (runt related transcription factor 1)

Organism: Mus musculus
Source: TFLink, small-scale evidence

Targets (17):
- Mpl (Mpl proto-oncogene, thrombopoietin receptor): chromatin immunoprecipitation assay, inferred by curator [GTRD, TRRUST]; PMID 29087512, 18687690, 27924024
- Cd40 (CD40 antigen): chromatin immunoprecipitation assay, inferred by curator [GTRD, TRRUST]; PMID 19180471, 29087512, 27924024
- Ifng (interferon gamma): chromatin immunoprecipitation assay, inferred by curator [GTRD, TRRUST]; PMID 17377532, 29087512, 27924024
- Art1 (ADP-ribosyltransferase 1): chromatin immunoprecipitation assay, inferred by curator [GTRD, TRRUST]; PMID 29087512, 11396961, 27924024
- Il23a (interleukin 23, alpha subunit p19): chromatin immunoprecipitation assay, inferred by curator [GTRD, TRRUST]; PMID 21757616, 29087512, 27924024
- Cebpa (CCAAT/enhancer binding protein alpha): chromatin immunoprecipitation assay, inferred by curator [GTRD, TRRUST]; PMID 29087512, 27924024, 22451420
- Piezo2 (piezo-type mechanosensitive ion channel component 2): chromatin immunoprecipitation assay, inferred by curator [GTRD, TRRUST]; PMID 29087512, 23325226, 27924024
- Il2 (interleukin 2): chromatin immunoprecipitation assay, inferred by curator [GTRD, TRRUST]; PMID 17377532, 29087512, 27924024
- Cd79a (CD79A antigen (immunoglobulin-associated alpha)): chromatin immunoprecipitation assay, inferred by curator [GTRD, TRRUST]; PMID 20385820, 29087512, 27924024
- Smad6 (SMAD family member 6): chromatin immunoprecipitation assay, inferred by curator [GTRD, TRRUST]; PMID 29087512, 21576367, 27924024
- Spi1 (Spi-1 proto-oncogene): chromatin immunoprecipitation assay, inferred by curator [GTRD, TRRUST]; PMID 24037986, 29087512, 27924024, 17994017
- Tspan32 (tetraspanin 32): chromatin immunoprecipitation assay, inferred by curator [GTRD, TRRUST]; PMID 29087512, 11396961, 27924024
- Csf1r (colony stimulating factor 1 receptor): chromatin immunoprecipitation assay, inferred by curator [GTRD, TRRUST]; PMID 29087512, 27924024, 16007221
- Igfbp3 (insulin-like growth factor binding protein 3): chromatin immunoprecipitation assay, inferred by curator [GTRD, TRRUST]; PMID 15592512, 29087512, 27924024
- Fxyd2 (FXYD domain-containing ion transport regulator 2): chromatin immunoprecipitation assay, inferred by curator [GTRD, TRRUST]; PMID 22253804, 29087512, 27924024
- Cdkn2a (cyclin dependent kinase inhibitor 2A): chromatin immunoprecipitation assay, inferred by curator [GTRD, TRRUST]; PMID 21757616, 29087512, 27924024
- Slc22a17 (solute carrier family 22 (organic cation transporter), member 17): chromatin immunoprecipitation assay, inferred by curator [GTRD, TRRUST]; PMID 27924024, 29087512, 19229297
